Sphingomonas sp. PWE1: curated Gene Ontology annotations
Source: UniProt-GOA
Evidence codes: IMP mutant phenotype

phenol-containing compound catabolic process (biological process, GO:0019336)
- opdA (FAD-binding domain-containing protein): involved in, IMP PMID:22012340
